Organism: Drosophila melanogaster
Source: ChIP-Atlas target genes
Method: ChIP-seq peaks within 1 kb of the transcription start site, averaged over public experiments; at most 1,000 genes are listed

Genes ranked by mean peak score (1000):
nemy TER94 Abl Sar1 ORY Sap-r CG13912 snRNP-U1-C gukh smg CG5087 CG17746 ro T48 lectin-22C Su(dx) mRpL13 CG10602 Socs36E CG17681 csw Atox1 RabGGTa mtd MtnA
CG8500 tun CG8249 RpL30 UQCR-Q RpL23 CG13531 trbd dmt Tlk Rala MCU cib Top2 CG10026 Mpcp2 CG43246 mthl14 E(bx) mthl10 Dlg5 CG4970 alph CG31041 Fie
RpL23A eIF4G2 CG33111 dod CG6154 Ald1 Men-b CG6051 cno alt CG7655 Mapmodulin cindr Taf1 CG2924 Rtnl1 Tpi Rab26 Pc CG33170 CG33169 EDTP CG3548 ATPsynF Tsp42Ee
Tsp42Ed CG12054 ATPsynC CG5674 Shmt CG3726 CG15531 THADA Hers CG33502 CG32857 CG32500 sgll N CG2993 DPCoAC CG5180 sowah CG12236 CG11964 Tfb5 CG31917 Ufd1 NaPi-III CG13896
Vha55 Snx3 Act42A tko mus301 Setx RpL7 Ripalpha CG6966 Unc-76 CG16903 CG14810 dco Eaf P5cr-2 CG5823 Tsp96F SppL NAT1 pico Nup205 bcd lace CG3358 CG8927
cyst Snx27 Cks30A CG18011 Lac Galphai CG6621 Kank hoip Pka-C1 RpS15 CG4927 CG13096 step CG1416 RpS11 betaCOP CG3009 Tpst CG46311 p23 dachs CheA29a Vha68-2 PhKgamma
eIF2Bepsilon Ocrl Eip75B trx CG34253 ftz-f1 shot fl(2)d CG13339 Rop Ras64B CG3808 frtz RpL22 TfIIEalpha Fib CG3085 Sirup CG7227 Secp43 ND-B8 CG42810 rdgBbeta CG13917 GstS1
Cyp6a16 Lk6 NLaz Ugt316A1 Sfxn2 CG13306 CG32196 RpL41 Pde11 NaCP60E CG15482 CG15160 Snp CG13501 Unc-115a jdp CG6465 Cyfip Fkbp39 TM4SF Pits Cpr inc CG14795 Exn
ssp3 bbc RpL34b CG8132 yrt BTBD9 Atg8a RpS28a Mgat2 Axn ast S CG42446 CG17931 lin Pgi Pde8 ush RpL37-1 RpL37A CG31279 CG4293 Appl mRpL47 Kdm3 CG8176
nej Nelf-A CG3337 CG6479 vas solo TfIIS RFeSP Lnk CSN6 CG4612 Brca2 CG10038 RpS29 Pp1-Y1 CG7692 twit sktl Acsf2 RpS10a CG6073 CG34130 Jasper CG15528 CG18528
CG13430 BORCS7 CG31637 kek4 nudC CG9674 CG34376 CG34288 CG31021 CG2246 CG31798 CG17544 Tim17b1 InR CG44001 CG44000 CG33995 CG31650 Mbs Diap1 scny msn RpL8 CG42788 ec
dre4 Hr39 CG31626 Meltrin Dis3 Rrp5 Sin3A Amph Ubc6 LanB2 RpL3 CG6693 CG9171 aqz CheB93b RhoGEF3 CG15025 prage Adar galectin CrebB ppk8 CG3638 Rubicon Larp4B
bel MFS3 gudu CG5149 bsf Ntf-2r aux CG31516 CG16964 drongo trc CG32221 Zip89B bug Diap2 CG17249 Bro CG9902 Not1 Nt5c TfIIA-S Pli Hnf4 sw Ilk
Trmt112 Svil elB Glyp CG4259 CG10433 esc mRpL1 CG9626 Fer3 Hacd2 RNASEK unc lap SNF4Agamma E(Pc) CG15445 CG10055 Gug CG6983 CG5913 Usp10 unc-5 alphaTub84B Tailor
RpL11 Frl CG13484 Rabex-5 Sfmbt CG5439 CG43925 Hydr1 CG18659 Mfe2 CG15279 Sgf29 RpL29 CG42340 CG3918 CG8089 CG7544 CG2059 CG1677 Fkbp59 mub CG9175 Rca1 mthl5 CG3626
beta-PheRS CG3703 RhoBTB Ide Ythdc1 CG12010 Pym tzn cnn Golgin97 CG3698 Ptpmeg2 Cpsf160 Asx Gp150 H QIL1 timeout CG34308 RpS21 CG3104 CG3662 CG14561 Uba1 zpg
Tm1 Rexo5 Polr2F Abd-B Np CG8306 Smyd4-4 SkpB PAN2 CG8861 AIMP1 Srp54k Gen CG10600 eIF3d1 nanos TTLL4A Oatp30B CG11779 Hrs CG32409 smash Sgt CG32195 BicD
Phf7 CG9577 Rpn10 ZnT63C CG14968 chn Sec61alpha Daxx Rrp42 Prosbeta1 l(2)gl heph CG2003 Sirt2 CG4360 ppk29 eEF5 Pglym78 CG11882 rgr PAN3 Lnpk CG32486 cnc Nepl8
Boot rno mri Pino ball His2Av Sgt1 CG43886 Ufl1 CG1943 CG5292 CG18766 CG10232 bun l(3)psg2 mura CG33465 CG1146 l(3)73Ah CG32163 Ogdh smo GstE12 CG17078 CG5510
Zip99C CG34133 Hsp70Ba CG30059 CG31928 g Rcc1 imd fwd Dp1 lobo CG18508 Prosalpha5 Iswi Gdap2 CG43711 CG4174 CG33672 Mvk CG13380 P58IPK Myo31DF CG6094 SelT dmpd
jagn Fam92 Gbeta76C CG8765 jp Fancm CG2519 Cul1 CG31886 CG12159 spg CG41128 CG2790 CG12851 Apc mld RpS27 Nup37 CG13625 ps RpL7-like JhI-21 CG34164 Mat1 Klp98A
Dd CG1486 Echs1 pzg CG12974 Acsl CG9344 nolo nrv2 c(3)G Spn88Eb Mau2 CG42814 CG42813 Acyp2 Etf-QO Mrp4 CG4238 CG9932 CG5273 Usp15-31 cn CanB2 Zmynd8 RpS30
Rpn1 alpha-Man-Ib Pdhb pnt CG9018 ACXD Spt20 agt Rbfox1 e(y)3 Rcd-1 Gyf Set2 CG1998 Su(var)2-HP2 Sec61beta wgn mRpS16 cg osa fal Myd88 HisRS CG6470 Bx
CG17528 Asator Creld CG13192 stl emc CycB Pdk1 CG8635 cyp33 CG34194 nub Mms19 Kat60 CG33299 Jupiter CG5646 CG14710 grn Syx7 Alp1 Ziz Obp28a psq PDCD-5
MED10 CG2017 CG1354 Atpalpha mys fs(1)h CG8728 CG30380 CG30379 grsm Spc25 Rlip Ets97D vlc Reg-2 NSD Fibp Deaf1 Csp CG11523 BOD1 fng Cdc23 CG31683 CG18858
STUB1 olf413 fy emb Spn CG31729 msl-1 CG10336 nod r-l dmrt93B Gnf1 Reck p47 TAF1C-like MESK2 lig Syx17 Nf-YA Srg3 CG17977 Bet3 PolrMT CG14339 CG10321
Orc4 CG12849 pigs mor Tgi Hel89B Abp1 Pez Paip2 Rsbp15 Ntan1 CG7120 CG4860 Tbc1d15-17 CG11617 AdipoR CG11815 acs yem Reg-5 Ctl2 CG8950 Mov10 CG42674 Targ2
Targ1 CG10512 jvl eff Syn2 Slu7 Pkc98E hppy Dpit47 Adf1 tws kuk Keap1 CG12290 Usp1 tsr sei omd flfl Spec2 RpL13A Dph4 CG10254 inv Ptth
Pph13 CG9380 shv crq PlexB CG5577 CG32473 Orai Dyrk3 Cadps Bre1 conv Sps1 CG3407 ScsbetaA alpha-Catr CG16787 tant Jon65Ai U2af38 Stip1 htk Drp1 COX7AL2 pAbp
RhoU Naxe Pi3K68D bs CG2224 CDase CG18278 Tdg Pur-alpha CG2991 ttk mRpS26 CG13698 Art4 apt Ssdp CG7985 spag DnaJ-60 CG42568 Cpes CG5569 CG31998 LeuRS-m Dhc64C
Tsp42Ea CG30159 Hipk Cypl crc Mondo CG11608 dgo Prosbeta5 Wdr62 Ndf Sse Fsn Dp tty fliI eIF2gamma Su(var)3-9 Set Marf1 Drat Cyt-b5 ap CG6040 ND-15
Mpc1 CG42613 pdgy bam Rpp20 COX6B CG9030 CG33932 CG18809 Rme-8 tna pkaap crp Tsp42Ef Pomp CG6282 CG5989 CG32812 Trc8 Pxt norpA mRpL33 Src64B HDAC1 Spt
CG8243 CG17834 Cnx99A CG7881 eIF4E1 OstDelta CG14488 CG9801 Nasp CG42354 kibra nsl1 CHES-1-like Rpt6 Ero1L CG31816 Sxl wkd mahj PTP-ER mnb CG6788 TMEM216 Cks85A tefu
msk Hsc70-4 Arp3 Glys Nadk2 IP3K1 Lrch CLIP-190 RpS15Aa CG40228 CG15747 Trl Mst36Fa CG31751 CG42324 CG32267 CG14971 RpL15 CG7824 CheA56a CG5214 CG30122 CG17734 Gycbeta100B CG4267
CG12768 alc CG8788 CG44286 roq Hacl eIF1 Ubc2 Su(var)2-10 RpL28 CG32647 Gapdh1 PolZ1 CG31687 mam Spn28Db RN-tre CG5885 CG4598 Mgat1 CG43308 CG17490 CG10874 dgt1 CG9988
CG10011 rho-7 CG8298 mRpL53 CG33155 AGO1 Sos CG16888 prod PIG-Wb LysB Gk2 Npc2a Maf1 Got2 CycG Ets96B CG5805 mRpS21 Droj2 Dad CASK pll TfIIA-L gro
CG11788 CG10444 wapl dve sp3 Ten-m MAN1 Chi CG14903 mtSSB Pka-R2 CG12128 lola Tep3 msps CaMKII eIF3f1 goe c12.2 c12.1 Capr Tbce SMC1 Hsp68 klar
stmA Vps28 Pngl CG5886 CG14545 SPoCk Uev1A Membrin fs(1)N DAAM CG11983 Sirt4 CG4119 pre-mod(mdg4)-O pre-mod(mdg4)-N pre-mod(mdg4)-AA PolA2 CG31064 CG11601 Syx1A MED19 CG7430 CG14762 kis Pi3K92E
Lrrk CG32264 RpL17 CG8230 aralar1 PheRS-m CG5916 Mic26-27 glob1 rogdi Gadd45 CG14186 Vha13 Nup58 pan wap Vsx2 Usp2 wrd Mdh2 CG7168 l(2)k10201 Non1 Cyp309a1 Khc-73
CG15715 CG3251 sea tinc plu RpS18 PCNA Alg1 Scgbeta CG17202 hiw ND-B18 RpS4 CG7518 CG44194 CG17327 Dph2 CG14860 CG13689 CG13398 Akap200 ck VhaAC45 Gnptab

Factor: Su_Tpl_
